Factor: lin-52 (Protein lin-52) (part 2 of 2)
Species: Caenorhabditis elegans
Database: GTRD 18.06
Method: at least one ChIP-seq meta-cluster of the factor in the promoter, -1000 to +100 bp from the transcription start site

Bound genes, continued:
R186.3, blos-4, C09H10.5, rpn-13, sluh-7, Y53F4B.9, atx-2, col-101, Y73B3A.4, ccz-1, rps-14, vnut-1, H06I04.9, hpo-2, smu-2, W02D9.2, trm-1, C40H1.11, C15C8.4, F52D10.12, aipl-1, rps-21, F08G2.13, golg-2, 21ur-11982,
C49F5.6, M142.5, smap-1, cyn-8, ima-3, F38B7.3, smu-1, C45G9.11, F21D9.1, pas-1, fem-3, abhd-12, mrps-18C, Y69A2AR.18, pals-22, dlat-1, tufm-1, T07E3.3, dnj-14, DY3.8, C55B7.11, exo-3, nifk-1, F13G3.6, nars-1,
gut-2, F13H8.2, ima-2, sod-2, ragc-1, 21ur-4781, H28G03.9, spin-4, C52E4.14, F56F3.11, dnj-19, sls-1.9, C09G5.7, D1037.1, fan-1, K07E8.13, srpa-68, gras-1, bre-4, 21ur-1133, lin-52, ZK1067.3, Y24D9A.9, crt-1, F32D8.5,
cey-3, F45E12.5, nrde-4, mrps-18A, cogc-2, C07H6.2, ztf-17, mus-81, ceh-100, 21ur-12945, men-1, cct-3, ddx-19, C54C6.9, skpt-1, Y38E10A.30, Y73E7A.1, cnk-1, T04C12.24, F15A4.2, arx-6, mrpl-36, Y53F4B.44, brc-1, T24H10.4,
zyg-8, ech-2, C06A6.2, mrps-17, Y66D12A.21, rps-15A, 21ur-14983, F26F4.8, chch-3, R10E11.12, hrde-1, F20D12.12, Y50D4C.5, let-716, vps-50, Y39B6A.43, dna-2, F59C6.18, copa-1, mrpl-47, kbp-4, 21ur-15061, F32B6.14, spas-1, skn-1,
utp-20, rpn-8, Y59C2A.3, F58A4.6, rps-25, F07E5.5, str-225, mppb-1, ran-4, dnj-20, 21ur-3175, csn-3, nxt-1, W03B1.9, K02A11.12, figl-1, clec-140, Y37A1B.331, tag-322, pas-2, daf-31, R05H5.3, 21ur-15055, Y105E8A.20, his-60,
gob-1, srh-170, ubc-7, spr-2, C37A5.12, T10B5.3, cdt-1, mbf-1, dhod-1, fbxa-218, 21ur-15547, cox-11, mdh-1, F54D5.22, sftb-1, arx-4, rcq-5, C04A11.2, C13B4.1, rps-13, D1065.7, rpl-35A, mekk-3, mca-3, lmtr-5,
Y75B12B.16, C23G10.7, Y48A6B.3, col-38, let-504, F43H9.3, Y46E12BL.2, ssb-1, Y55F3BR.19, spig-1, C09E7.7, F41H10.3, ins-39, lelo-4, rha-1, rpn-5, 21ur-12380, F19B10.1, mif-3, T23B5.4, 21ur-11898, W04B5.5, tif-1A, exos-8, 21ur-13462,
cebp-2, hpo-18, madf-8, spo-11, aspm-1, uev-1, fbxa-26, Y65B4A.2, mcm-10, ndua-7, Y47G6A.3, pqn-51, eif-1, Y44A6C.4, T26G10.1, M18.6, ipla-1, tsen-34, fipp-1, dohh-1, pold-1, dcaf-13, Y37E3.29, Y49F6B.9, hrpa-1,
mars-1, mcm-2, rbg-2, xnp-1, C37A5.7, rps-3A, F01G4.6, sna-2, F54C9.17, Y53C10A.16, ZC239.6, T23F6.3, C13C4.12, hxk-3, C52E4.8, fipr-17, gtsf-1, snb-1, him-14, klp-10, lst-4, hut-1, F29B9.11, pdi-6, sec-12,
rpb-10, taf-6.2, eif-3.H, rab-7, gldr-2, ZK970.11, eri-7, H35B03.2, linc-50, sqd-1, M117.3, 21ur-6953, C34G6.12, Y54G2A.40, mrpl-2, dpy-26, rps-29, pir-2, mak-2, ZK512.8, cct-7, Y54G9A.5, swsn-7, ctf-4, F19F10.11,
coa-5, oxy-5, R12C12.13, irk-3, T01B7.5, F25F2.1, F54B11.5, hel-1, nse-1, W08E3.4, sod-1, rrn-4.8, cus-2, F40F8.11, F49D11.t2, B0457.2, F54H5.10, cpt-2, zyg-1, R09B3.6, ZC434.4, rps-23, B0303.4, sucl-2, fbxa-128,
csn-5, ZK1236.5, Y34D9A.3, cup-2, mtr-4, Y41E3.7, pak-2, C27C12.4, Y22D7AL.10, xpb-1, penr-1, K01A11.8, Y55F3BR.15, ttc-7, act-1, F08B6.6, B0250.15, T05H10.1, tim-1, K04D7.17, akir-1, glr-6, atg-16.2, mus-101, ani-1,
B0491.t1, F26D11.12, atp-1, B0457.14, E01A2.9, snu-66, mir-61, Y39A3CL.3, slr-2, mrps-7, F12F6.13, hach-1, chk-1, F09E5.9, sre-18, rbg-3, gid-1, erfa-3, B0205.12, linc-153, F22B3.16, hda-1, orc-4, ran-3, eif-2beta,
math-1, mrps-15, hmgr-1, nasp-1, F22G12.4, top-2, micu-1, alh-1, sup-46, C07E3.9, eri-3, tcab-1, F13H10.8, rps-11, mig-5, hum-2, rcor-1, lig-4, ile-1, C24F3.2, ZK20.9, K07A1.13, ztf-18, rps-8, cup-15,
spig-13, pnn-1, snr-1, fli-1, C49H3.15, idh-2, dbd-14, Y116A8C.30, ivph-3, T09A5.15, B0432.10, ufd-3, D2089.8, T19B4.5, sahd-1, egl-45, sur-2, sgo-1, Y106G6D.5, dnj-13, Y65B4A.8, D1007.20, 21ur-14797, Y54H5A.5, C16A3.11,
B0205.1, gmps-1, Y57G11C.3, rps-20, txdc-15, mdt-19, dlst-1, ima-1, tsn-1, Y47G6A.14, old-1, ZK1320.9, bag-1, pqn-70, R05F9.9, asg-1, dnj-12, F30F8.10, K09B11.12, C06A1.4, F54C9.16, B0250.14, C02B10.4, rps-4, C53H9.3,
VY10G11R.1, cav-2, puf-12, luc-7L3, gex-4, best-13, fbxa-43, eri-6, egrh-2, H06I04.8, ntl-11, capg-2, 21ur-13410, F57B9.1, ndus-8, abhd-14, rpl-31, K04G2.7, eaf-1, dhhc-4, B0024.11, F54C9.14, chn-1, nud-1, D1065.8,
21ur-12557, B0041.5, W09G10.t1, F54D11.4, mir-228, eat-2, idh-1, F27C1.2, rrf-3, mtm-10, ears-2, ndub-6, cyp-25A4, rpl-34, R05G6.18, arx-2, 21ur-13014, mxl-2, C43G2.t1, ent-1, T24B8.10, K09G1.1, F22E5.9, umps-1, hpo-35,
mecr-1, cyb-1, spe-41, Y73B3A.23, plrg-1, R186.8, F26E4.3, F22E5.21, F08F8.10, nsf-1, piit-1, fbxc-14, 21ur-3524, T03F1.12, T28D9.13, M110.3, srx-11, lir-2, pix-1, dph-3, piga-1, ZK370.11, mrpl-16, lem-4, C24G6.12,
Y71A12B.31, F33H2.3, Y39A1A.16, rnp-8, isy-1, rde-8, F32D8.13, hmg-11, pold-2, cpb-1, ZC13.1, T20F7.1, col-71, Y39B6A.3, K08D10.15, K07C5.2, dnc-2, rrsr-1, nemp-1, AH9.7, F16B4.6, F41B5.1, cyn-10, scyl-1, frm-1,
21ur-4895, mrpl-12, nap-1, rad-51, aakb-2, srd-4, iff-2, tads-1, unc-45, K08F4.3, 21ur-1697, phb-1, K02E7.12, psf-1, snpc-1.2, grwd-1, C17C3.23, pdi-3, Y38F2AL.12, gtbp-1, nduf-11, exos-4.1, lipt-1, T19C3.6, C37H5.16,
F10E9.7, F38A5.2, dcaf-1, pole-4, ggtb-1, nas-36, cdkr-3, ptp-1, mrt-2, nstp-5, mag-1, adr-1, air-1, Y53G8AM.8, Y41D4A.6, nuo-1, sdc-1, symk-1, F22D6.8, kup-1, cox-5B, C31E10.5, W02H5.17, nop-1, C14B9.15,
lhpp-1, F55D12.1, hira-1, rde-2, trpp-10, prcc-1, Y37E11B.5, K02E7.10, srpa-72, Y75B8A.31, mcd-1, rpl-27A, tmbi-4, 21ur-8615, zipt-1, rsa-1, suds-3, teg-1, vars-1, gly-10, F42A9.8, pcaf-1, nurf-1, nol-58, C26F1.13,
gck-2, ucr-1, T19A6.1, fbxc-23, szy-20, rpl-4, apg-1, Y73B6A.14, rpa-1, ippk-1, hst-1, Y46G5A.40, eif-3.B, rbm-39, lin-25, sys-1, fzy-1, znf-236, F30F8.1, srd-6, 21ur-400, nono-1, F37F2.4, micu-3, F36H1.13,
21ur-4143, pqn-41, F31F7.5, Y24F12A.1, ostf-4, C34C12.7, K08D12.3, spt-5, Y39B6A.34, pcn-1, set-3, acl-2, linc-60, Y69A2AR.1, Y41C4A.12, C16A3.14, enu-3.3, C56C10.14, C36A4.12, ubc-9, atg-4.1, R07E4.3, rab-1, F30A10.9, daf-18,
ubc-12, bud-31, R11F4.1, F59D12.13, E03H4.9, rpt-1, Y41D4A.4, R06F6.13, F12F6.14, ttc-5, sar-1, sacm-1L, rpl-23, dhs-2, F43D2.9, 21ur-3824, fau-1, F02E9.3, efl-1, rpb-12, mrpl-19, Y47G6A.25, srz-81, F53H4.6, C14B1.7,
cisd-3.2, srr-10, T13F2.6, Y54E5A.5, sut-1, citk-1, nuaf-1, ama-1, F29F11.7, prp-40, cdc-14, eef-1G, Y119D3B.12, Y53C12B.1, dnj-9, krr-1, eif-2Bepsilon, 21ur-3255, aly-2, uri-1, B0507.2, F25G6.9, T27C4.7, Y50D4A.3, ppm-1.A,
vha-13, F12F6.8, 21ur-5528, cpn-3, R01H2.8, Y48G8AL.18, unc-112, T02B11.8, acdh-13, rad-50, lst-6, skr-16, mut-7, rsp-2, 21ur-12872, vha-16, nst-1, vps-39, nduf-6, odr-4, try-5, rpt-6, epg-5, bath-38, rbm-42,
ulp-2, 21ur-12120, Y48G1C.12, 21ur-15491, B0019.2, Y53G8AR.6, com-1, hlh-17, C41D11.3, C18B12.9, gei-6, K10B2.4, rnr-2, C32D5.11, 21ur-14064, nse-4, erl-1, Y17G9B.2, M01F1.4, JC8.17, ftt-2, rpoa-12, mel-32, duo-1, C03H5.5,
usp-3, garr-1, pars-2, thoc-5, ahcy-1, C39F7.7, F43C11.14, stip-1, par-1, dph-2, csn-1, xrep-4, F44E7.9, ttc-4, Y56A3A.31, B0212.3, Y59A8B.12, M04B2.4, T27F6.6, cye-1, clec-104, cash-1, par-5, mes-6, nonu-1,
kle-2, F39B2.14, C34F6.7, nuo-3, calu-2, ndab-2, T14G11.1, Y82E9BR.30, F59A6.11, K07E8.7, F26E4.14, lbp-4, R06F6.12, B0041.8, C55A6.12, Y37E3.22, W02D3.4, sls-2.4, golg-4, hsp-110, F38G1.5, mep-1, W06B4.1, Y67H2A.7, rpb-6,
unc-85, gpap-1, prel-3, Y79H2A.4, 21ur-1389, atp-5, acl-8, wrb-1, bli-4, baf-1, sup-6, icp-1, B0361.11, F42G8.16, rpl-32, F11C3.1, rabn-5, F58B3.6, tbcb-1, F09E5.10, B0041.9, Y48C3A.20, CD4.8, mdt-18, Y116A8A.6,
rad-8, M01G5.1, erh-1, mrpl-49, paqr-1, nlp-4, C06A1.9, F28C1.1, W01G7.4, C35B1.2, rpl-41.1, ndx-6, C15C8.5, cic-1, gly-13, C27F2.10, F38E11.9, Y52B11A.19, K03H1.7, C15C6.t1, npp-5, clpp-1, erd-2.2, fce-2, pro-3,
21ur-8401, rpl-23A.2, C29E4.15, arle-14, let-630, stt-3, cogc-4, ZK632.10, F32D8.14, mnat-1, C48B6.10, ska-1, sec-3, lsm-7, hpo-40, lig-1, F59A7.8, rsa-2, rec-1, denn-4, F53F8.5, vha-1, kcmf-1, dcn-1, cor-1,
F29F11.12, crh-2, ugt-12, T19A5.8, Y48G9A.6, dsh-2, B0280.9, Y53C12A.11, mir-52, Y54G9A.12, F39H11.1, fkb-1, lin-12, bath-36, DL2.2, taf-4, dock-11, H20J04.6, syf-1, ncap-1, attf-5, kin-35, tat-4, sec-31, mrpl-39,
cec-2, F44E2.8, ints-2, F32D1.3, athp-1, F25B4.4, D2021.6, 21ur-563, lias-1, taf-8, B0250.5, usp-4, Y54G9A.17, klp-15, ZK809.12, tbc-3, anr-58, cyn-12, fars-1, farl-11, C08H9.16, ttc-37, him-1, tbc-20, K08F11.7,
rpn-2, atg-9, cdc-48.1, Y54G2A.28, prpf-4, cav-1, citk-2, ire-1, tiar-1, exos-2, M163.19, sri-5, Y37D8A.2, rgs-5, toe-1, his-68, VF15C11L.2, Y37E3.20, trmt-10A, ccf-1, F53G12.12, npp-19, 21ur-9498, Y71F9B.6, C56A3.9,
cest-5.1, tac-1, cup-5, 21ur-12499, npp-8, syf-3, R12C12.8, Y55F3AM.13, C01B10.9, 21ur-8623, ndub-5, R10E11.10, rpl-36A, tsp-19, sqv-4, ZK973.8, gars-1, Y37E11B.6, R07E4.5, T07F8.4, Y53F4B.47, spdl-1, wdr-20, acl-6, algn-13,
sec-61.A, tag-77, nssp-71, T12E12.44, C55A6.1, F48C1.6, sup-35, F38B7.13, D2092.12, use-1, erfa-1, skr-17, C44B7.11, wdr-46, zip-2, sec-61.G, cwf-19L2, ddx-23, M02F4.t2, 21ur-9710, tsr-2, B0491.6, Y47G6A.34, rps-12, mrps-24,
ctnb-1, ubr-4, rps-15, F44E5.6, C01F6.15, 21ur-13226, T13F2.2, sdz-35, fbxa-123, cox-4, Y57E12AL.1, C26C6.14, C15C8.11, famh-136, aman-2, K11H12.12, C34B7.1, clec-87, tag-51, Y38F2AR.12, F28F8.9, rpt-3, nfi-1, pfd-3, gkow-1,
W07E6.5, drp-1, rpl-18, romo-1, hda-6, cmtr-1, sdhd-1, catp-6, dyf-1, spd-2, memb-2, dnj-22, pisy-1, F01D5.12, rnf-121, wdr-48, slc-25A42, swp-1, Y17G7B.24, F36D3.1, bub-3, npr-30, C24G6.10, ndc-80, E01B7.2,
F56C11.3, Y82E9BR.t1, lsy-13, fkb-2, cdc-48.2, F45E4.6, F02E9.1, cdk-12, fld-1, elmd-1, Y105C5A.1268, F44E7.4, C26F1.3, ckb-4, mrpl-11, 21ur-13808, H14A12.3, chc-1, eel-1, C47E8.4, rpl-29, lin-5, agl-1, his-62, 21ur-4847,
mam-2, anmt-1, ndub-8, nbet-1, 21ur-2272, ciao-2B, toc-1, 21ur-14709, 21ur-8641, M02D8.3, Y55F3AR.2, C05E11.3, frpr-14, W03F9.2, mrpl-35, dnj-10, klp-13, hpo-29, R04F11.2, pas-3, cpg-22, set-17, gcn-2, zig-11, Y43F4B.10,
snfc-5, F09E5.11, pen-2, F23F1.5, him-6, Y17G7B.25, T15B7.15, asg-2, tin-9.2, K08D10.13, Y66D12A.6, coa-3, F10E7.5, sly-1, wee-1.3, F13G3.7, lnp-1, VF23B12L.1, thum-1, timm-17B.1, nfyc-1, C51F7.3, pqn-53, F22B3.12, F43G6.3,
K06A5.2, unc-40, tmed-10, Y37A1B.330, 21ur-5718, ada-2, gmpr-1, hyl-1, K06H7.2, spn-4, lin-35, T12G3.2, rheb-1, paa-1, T06G6.13, Y39A1A.21, H14E04.2, Y82E9BR.27, F37A4.1, F56D6.6, rfth-1, sin-3, rde-3, nprt-1, fnta-1,
rpl-18A, ruvb-2, adpr-1, rpsa-1, T10E9.8, phm-2, skr-18, him-10, pop-1, eor-1, C01G8.10, chmp-7, 21ur-5517, Y69A2AR.39, evl-14, nhr-66, swsn-6, T08B2.4, rpt-2, nobh-1, cisd-3.1, rab-11.1, crn-1, nucl-1, WBGene00195249,
Y75B8A.23, K02A11.11, Y17G7B.12, K09E9.3, nos-3, daao-1, imb-2, bir-2, F11A10.6, chup-1, epg-6, ZK20.8, lonp-1, T26C11.10, col-8, F42H10.2, T25D1.3, Y75B8A.7, daf-10, mrps-23, C30C11.14, iffb-1, Y49F6B.8, dscc-1, sym-4,
F54E7.10, 21ur-7586, Y23H5A.9, F08G2.14, sld-2, car-1, Y41C4A.9, 21ur-3716, sds-22, C32B5.15, F36A2.9, T27A1.1, pfd-5, Y82E9BR.19, Y24D9A.10, nduc-2, T22D1.19, R05G6.4, fbxa-146, Y42H9AR.4, hcp-1, simr-1, T26C11.4, rae-1, sls-2.1,
W06B11.7, Y55F3BR.6, 21ur-14724, K02F3.2, dars-1, ZK512.4, F26E4.16, mics-1, glh-2, Y45F10D.7, jtr-1, C24D10.47, mir-2213, C24F3.7, W04B5.3, sdhb-1, K09E3.2, npp-9, T24G10.2, lin-38, rps-2, K07C5.3, kin-4, mir-2218.1, syf-2,
Y61A9LA.10, rpl-11.2, E01G4.7, pptr-1, cyn-11, metl-6, C56A3.10, rga-8, npp-23, alg-5, C34E10.10, F54D5.2, rab-8, T21B10.4, ssup-72, pid-3, ndub-3, unc-61, pabp-2, cox-6B, nhl-2, eif-3.E, F56D5.4, R12E2.17, mrpl-58,
rbx-1, dnj-11, 21ur-11747, ets-6, Y18D10A.29, M04B2.11, hasp-1, ceh-39, C50E3.5, F10E9.4, rab-18, elpc-4, 21ur-13894, pri-1, 21ur-12753, 21ur-15207, T06G6.15, agt-2, ecps-1, cct-2, 21ur-13751, Y49E10.16, prp-19, T27A8.8, T23F11.10,
cdk-9, rps-7, mel-28, sptf-3, gpr-2, rpn-3, B0393.10, disl-2, Y39A1A.22, rps-17, R53.4, 21ur-15174, rad-54.L2, abtm-1, tdpt-1, mrps-21, ppcd-1, nsph-1.2, R06F6.8, 21ur-12841, M04B2.12, B0336.16, Y48G9A.11, par-2, npp-10,
mff-2, urm-1, Y116A8C.9, brd-1, impt-1, 21ur-6488, Y71F9B.21, mrpl-37, W03C9.5, C27F2.9, Y39A3CL.4, egl-17, epg-8, aly-3, let-711, Y46G5A.42, Y34B4A.15, cdk-1, sart-3, 21ur-5017, prdh-1, zfp-2, Y38E10A.24, htz-1, F59C6.19,
M01E5.4, dnj-26, rpl-10L, cyk-3, cgh-1, mbd-2, tin-9.1, F54G2.1, dao-5, ergi-3, ubc-18, mrps-9, eif-2Bgamma, gcp-2.1, epg-4, dhs-1, hrpf-2, tre-1, Y17D7C.3, smrd-1, asb-2, pnpt-1, daf-15, R02F2.1, ccnk-1,
hyls-1, T22C1.5, lst-5, tars-1, hst-2, ech-4, gss-1, Y67D2.10, eif-3.D, C08B11.13, AH10.2, M03D4.78, dcs-1, rpl-10a, W04C9.6, kin-10, ZC404.1, W09C5.3, R04E5.t5, sls-2.8, C03C10.7, Y82E9BR.3, rnf-126, mage-1, ubh-4,
Y48A6C.1, K07A1.10, nduf-7, 21ur-14436, ppm-1.D, F21D5.7, Y37B11A.8, hop-1, sdc-3, F59E12.14, nduv-3, F55A11.1, Y45G5AM.7, F39G3.3, dnc-1, eif-6, K05G3.6, rga-4, ZK945.12, emb-5, set-26, F56B3.3, usp-48, F44B9.8, usp-5,
tcer-1, ztf-3, cmt-1, mrg-1, M01F1.9, dot-1.1, ubc-20, ddx-15, tofu-5, cdk-11.2, C01G12.12, fbxa-39, F29F11.13, anr-17, ztf-7, 21ur-13673, brc-2, 21ur-14295, aagr-3, pdtf-1, znf-706, mtx-1, elof-1, F09E5.8, Y48A6C.6,
Y66D12A.7, erm-1, dhfr-1, T24D1.6, cdc-6, algn-5, Y41E3.1, intk-1, abcf-3, F26H11.4, emb-4, Y73B6BL.29, fbxb-88, syx-5, ppm-2, F52C6.13, kin-14, ivns-1, Y47H9C.14, fbxc-39, evl-18, rpr-1, F25D1.7, Y92H12BM.1, F25H2.15,
rpl-17, Y54G9A.7, tasp-1, F32H2.10, tkt-1, R04F11.5, rml-1, emb-1, npp-3, Y48C3A.25, T28D9.1, cdgs-1, rsp-6, set-4, teg-4, eco-1, npp-11, 21ur-11634, npp-7, bbs-1, F29D10.7, ppk-3, H41C03.3, F31D4.2, Y47D3A.14,
Y38C1BA.1, Y51H7BM.2, Y66D12A.8, F35D11.4, mlcd-1, Y48A6C.4, vps-4, C09H10.11, Y77E11A.7, noca-1, fust-1, fbxa-42, F52C12.6, picd-1, Y53C12A.3, C16C10.4, qars-1, dog-1, T28D9.11, Y106G6H.16, trr-1, Y62E10A.20, 21ur-4156, cpg-8, sir-2.1,
C03H5.6, ceh-38, Y43F8C.7, dpy-30, metr-1, 21ur-2360, C26D10.3, 21ur-12807, clu-1, 21ur-11168, ppm-1.G, apa-2, T04C12.18, sel-10, rpn-6.2, aps-3, rpt-5, F52B11.5, ept-1, rpl-36, F10D7.5, exoc-8, pqbp-1.1, C36B1.16, ift-139,
nduf-2.2, lep-2, smc-5, srrt-1, algn-10, spcs-2, sco-1, mrpl-15, JC8.7, cwf-19L1, hil-2, C45B11.9, mrpl-45, sut-6, timm-23, Y67H2A.2, hrpl-1, T10B5.13, B0495.9, M106.8, E02C12.16, cey-2, F33G12.7, Y51H7C.3, K07D4.2,
F25H8.2, msh-5, M01E5.2, Y69A2AR.28, cept-2, unc-69, magu-1, kbp-1, F29G9.10, mrp-5, dlat-2, uggt-1, sec-23, bath-42, ucp-4, mat-1, F02C12.3, Y37D8A.28, mtcu-2, tofu-7, 21ur-8599, ddp-1, ugt-64, popl-1, Y73F8A.1159,
arx-3, app-1, sftb-2, rtcb-1, tbcd-1, F28C1.12, pas-6, patr-1, K10B3.5, ndua-2, nyn-2, Y65B4BL.7, ttll-4, dnbp-1, Y111B2A.25, smg-5, klp-16, mix-1, dnsn-1, nep-26, T24H10.1, chaf-2, nefr-1, suco-1, mrps-34,
lsm-4, ZK546.2, atm-1, C18A11.13, Y39E4B.5, rpl-37A, enee-1, Y71F9AL.1, eif-1.A, Y55F3BL.6, ari-1.4, C31H1.2, C04A11.t1, Y50E8A.12, psf-2, gld-3, tbc-9, R07H5.12, rod-1, npp-22, eef-1B.2, cku-80, Y41E3.459, ints-6, R107.5,
F55C10.8, ubq-2, gclm-1, ift-43, C30H6.9, drr-2, Y54F10AL.1, pals-27, ess-2, rpl-39, C34F6.18, dpff-1, K04C2.9, vps-35, hxk-2, fbxb-58, tufm-2, hpo-10, F40H6.6, 21ur-3756, C24H10.4, Y53C10A.6, cyn-4, spe-48, Y62F5A.12,
rpn-12, wshc-4, cec-4, C06A5.3, W03F8.4, taap-1, R08D7.4, hsp-6, R53.9, jmjc-1, F56A8.3, F35G2.3, inx-22, swsn-3, Y44A6C.1, fbxl-3, malt-1, ppgn-1, 21ur-12756, F58A4.2, R11D1.2, ubl-5, mtm-9, R10E11.9, mdh-2,
copz-1, C16A11.2, Y47D3A.1, T26E3.4, R07H5.13, fubl-1, F37D6.3, F08G2.5, gcy-28, panl-3, T20B12.3, gcn-1, nmat-2, ciao-1, tat-3, ZK370.10, F26A3.7, F40H6.2, F29F11.9, pus-1, riok-2, lpd-6, ppfr-2, sel-9, arp-11,
Y39B6A.37, cri-3, fbxa-90, Y75B8A.56, Y49G5B.5, M04F3.4, W02H5.2, cmtr-2, R148.4, 21ur-8381, 21ur-10824, hpo-32, taf-6.1, hinf-1, K11H12.13, C17C3.22, cox-6A, nkcc-1, Y43B11AR.7, hat-1, tofu-2, R06C1.4, let-754
